Gene list: neuropeptide receptor binding
Species: Homo sapiens
Database: Harmonizome dataset GO Molecular Function Annotations 2023
Description: Interacting selectively and non-covalently with a neuropeptide receptor. (Gene Ontology, GO_0071855)
Link: http://amigo.geneontology.org/amigo/term/GO:0071855
Set type: molecular function
Association: gene-molecular function associations from curated gene annotations
Measurement: association by literature curation

Genes (18):
SHANK1, APLN, APELA, ASIP, NPPA, PYY, KISS1, NMU, QRFP, UCN3, UTS2, PYY3, PPY, NTS, GAL, PRLH, GHRH, NPY
